risperidone
Homo sapiens, DrugCentral

Targets (38):
- ADRA1A (adrenoceptor alpha 1A): pKi 8.553; gpcr
- ADRA1B (adrenoceptor alpha 1B): pKi 8.48; gpcr
- ADRA1D (adrenoceptor alpha 1D): antagonist; pKi 7.4; gpcr
- ADRA2A (adrenoceptor alpha 2A): pKi 8; gpcr
- ADRA2B (adrenoceptor alpha 2B): pKi 7.77; gpcr
- ADRA2C (adrenoceptor alpha 2C): pKi 8.495; gpcr
- ADRB1 (adrenoceptor beta 1): pKi 5.301; gpcr
- ADRB2 (adrenoceptor beta 2): pKi 5.301; gpcr
- CHRM1 (cholinergic receptor muscarinic 1): pKi 5.55; gpcr
- CHRM2 (cholinergic receptor muscarinic 2): pKi 5.432; gpcr
- CHRM3 (cholinergic receptor muscarinic 3): pKi 5; gpcr
- CHRM4 (cholinergic receptor muscarinic 4): pKi 5.538; gpcr
- CYP2D6 (cytochrome P450 family 2 subfamily D member 6 (gene/pseudogene)): pIC50 5.278; enzyme
- DRD1 (dopamine receptor D1): pKi 7.68; gpcr
- DRD2 (dopamine receptor D2): antagonist; mechanism of action; pKi 8.49; gpcr
- DRD3 (dopamine receptor D3): antagonist; pKi 8.07; gpcr
- DRD4 (dopamine receptor D4): antagonist; pKi 8; gpcr
- DRD5 (dopamine receptor D5): pKi 7.023; gpcr
- GLRA1 (glycine receptor alpha 1): pEC50 6.49; ion channel
- H1-0 (H1.0 linker histone): pKi 7.85; nuclear other
- HRH1 (histamine receptor H1): pKi 7.481; gpcr
- HRH2 (histamine receptor H2): pKi 6.921; gpcr
- HTR1A (5-hydroxytryptamine receptor 1A): pKi 6.443; gpcr
- HTR1B (5-hydroxytryptamine receptor 1B): antagonist; pKi 7.49; gpcr
- HTR1D (5-hydroxytryptamine receptor 1D): antagonist; pKi 7.6; gpcr
- HTR1E (5-hydroxytryptamine receptor 1E): antagonist; pKi 5.9; gpcr
- HTR1F (5-hydroxytryptamine receptor 1F): antagonist; pKi 5.9; gpcr
- HTR2A (5-hydroxytryptamine receptor 2A): antagonist; mechanism of action; pKi 9.364; gpcr
- HTR2B (5-hydroxytryptamine receptor 2B): pKi 7.42; gpcr
- HTR2C (5-hydroxytryptamine receptor 2C): antagonist; pKi 7.7; gpcr
- HTR5A (5-hydroxytryptamine receptor 5A): pKi 6.687; gpcr
- HTR6 (5-hydroxytryptamine receptor 6): pKi 6.65; gpcr
- HTR7 (5-hydroxytryptamine receptor 7): pKi 8.47; gpcr
- KCNH2 (potassium voltage-gated channel subfamily H member 2): pIC50 6.788; ion channel
- SIGMAR1 (sigma receptor chaperone 1): pKi 5.37; membrane receptor
- SLC22A2 (solute carrier family 22 member 2): pIC50 4.96; transporter
- SLC47A1 (solute carrier family 47 member 1): pIC50 5.8; transporter
- SLC6A4 (solute carrier family 6 member 4): pKi 5.85; transporter
